# TFAP2A (transcription factor AP-2 alpha)

Organism: Homo sapiens
Source: ChEA3 tissue library, heart
Content: genes co-expressed with the factor in samples of this tissue

Co-expressed genes (300):
MTATP8P1 NACA4P ATP6V1C2 DEGS2 POU5F1B RP11-290O12.1 AC009245.3 MMACHC SH2D7 CNTD1 B3GNT4 RP11-758I14.3 CCDC74BP1 RPL23AP57 HOXA13 TTC22 GTF2IRD1P1 RSPH9 FOXP3 RSPO2 CAPN12 GPR37L1 CIMIP2A CLDN10 RNASEK-C17orf49
BRF2 ZBED2 FSCN3 CATSPERH FOXQ1 RP11-341N2.5 RPS28 PITX1 DDTL S100Z AP000568.2 RP11-356M20.2 RPS19 GATC RPL23AP61 P2RX5-TAX1BP3 P2RY11 RAD9A EIF5AL1 RP11-468E2.2 SLC19A1 RP11-312J18.5 PABPC3 APOC1P1 GS1-393G12.13
C1orf56 MED15P9 HPCA RPL17-C18orf32 RPL37A CXCL14 CMTM7 GCC1 GS1-309P15.4 SYCE1L EME1 CTD-2192J16.22 RPS23 HPGD ATP12A KMO CLEC1B RPL10AP6 RPS27A RPLP1 NKAIN4 SLC30A8 RPL23AP31 RPL31P11 B3GAT2
DLX5 CST4 CLDN22 TBCA CRH ERN2 RP11-350G24.2 CENATAC CCDC152 PDZD7 LDLRAD2 DOC2A EGFL6 RP1-292B18.1 NEUROD1 RPS2P7 RPL12P13 KLLN RPS14 EGFL8 CLUL1 PFDN4 GPR87 SNX22 PSMC1P10
SNRPB2 RPL21P134 RPL23AP38 PRICKLE4 HMGN1P38 GPR83 RP11-179A10.2 AMZ2P1 XAGE2 RP11-529J17.3 DAQB-143M3.10 GRIN3B DEFA6 RP11-561B11.2 NUDT17 CABP7 RPL36A DMRT1 RP1-296G17.3 SNRPF RNF39 C5orf63 CENPW RPL34 TXNDC17
PRAC1 RPL38 FIMP1 NAP1L1P3 RPS2P55 GSTA3 GGACT PLD4 PROSER2 RP11-112J1.1 EPSTI1 S100A14 PDGFA RP5-928E24.4 HMGB1P5 LRRC75A FAM133DP CTB-96E2.2 SYCP3 EIF2S2P3 NR1I3 RPA3 TVP23A UNC93A NECTIN4
SST TRMT112 RP11-804M7.1 SEM1 SPAG8 RPS26 RPL37 PTRHD1 AL928654.7 RP11-38O23.4 CASKIN1 XCL1 CTSE RPL35A XXBAC-BCX105D18.9 BEX5 RP11-367E12.4 TREH DPP10 NUCKS1P1 RPL31 NEUROD2 COMMD6 CAMLG PPT2-EGFL8
MCMDC2 NSA2 IL18BP SNRPG HOXD11 OXGR1 TMEM92 RP11-435I10.4 CCN6 RP1-190J20.2 RPS3 MAGEA3 ZNF428 GLCCI1 DMRTA2 SDR16C5 GATA3 TMA7 TMEM79 ARSG TOMM20L CLVS1 DLX6 RBIS CETN3
NSUN5P2 PCMTD1P7 SPATS2L TNIP3 AGBL5 FGF23 EIF2S2 TMEM229A RPSAP48 PHLDA2 RPL41 NOG ZNF736P9Y DPPA3 FRG1DP CNIH4 PCDHA5 CTD-2062F14.2 SPDYA SNX6P1 BOLA2 PHYKPL HOXD13 PLAC8 ECEL1P2
CD72 PCDH11Y RP11-366M4.1 RP11-49K24.6 RPS27L C1D FGF20 POLR2E RPS6P22 SUPT3H SERP1 PCDHA12 TNFSF15 GPR62 RPS21 HSH2D SLC4A5 PAGE4 CALY RPL27A TMA16 TPM4P1 RASSF6 RPS6P12 RP11-315D16.2
GSTA2 SRP14 AJAP1 PRSS16 PCMTD1P2 NLRP8 LENG9 RP11-1099M24.7 WNT16 UPF3AP2 TOMM7 CCNI2 PTCD1 BRD7P2 SLC6A15 LSM8 SETD6 DLX3 TSEN34 POMP EEF1A1P25 TMEM200B SNRNP27 NODAL AC010733.5
AICDA TFPI2 ARG2 RP4-583P15.15 CALML4 KCNK12 ST13P12 PET100 NPC2 RPL31P63 METTL5 CTC-479C5.12 BLOC1S2 FRG1 NCR1 SMCO3 ACOT4 AC133965.1 PAICSP7 LYPD4 UBA52 GJB1 RPSAP4 BASP1 RP11-486M3.3
